Organism: Sus scrofa
Source: Gene Ontology annotations
Aspect: biological process
Evidence codes: IEA electronic annotation

Genes annotated directly (1):
- IKZF3 (IKAROS family zinc finger 3): involved in, IEA

Further genes annotated to more specific terms (83):
ABL1, AMBRA1, ANXA1, AP3B1, ASCL2, ATP11C, AXL, BRD2, CBFB, CCR2, CD27, CD69, CLPTM1, CTLA4, DDRGK1, DUSP10, EP300, FANCA, FOXJ1, FOXN1, FOXO3, FOXP3, GAS6, GATA3, GLI3,
IFNB1, IHH, IL18, IL2, IL23A, IL27, IL29, IL4, IL4I1, INPP5D, IRF1, JAK3, KAT5, KLHL25, LAG3, LOC100158069, LOXL3, MALT1, MDK, MMP14, NFAM1, NFKBIZ, NKAP, PCID2, PCK1,
PRELID1, PRKDC, RAG1, RARA, RASGRP1, RC3H1, RC3H2, RHOA, RHOH, RUNX3, SART1, SFRP1, SHH, SMAD7, SOX12, SOX4, SPI1, STAT5A, STAT5B, SYK, TBX21, TGFB1, TLR9, TMEM131L, TNFSF9,
TOX, VNN1, XBP1, ZBTB1, ZBTB16, ZBTB7B, ZC3H8, ZMIZ1

GO term: regulation of lymphocyte differentiation
Any process that modulates the frequency, rate or extent of lymphocyte differentiation.
Identifier: GO:0045619
Parent terms: is a regulation of lymphocyte activation; is a regulation of leukocyte differentiation
Regulates: regulates lymphocyte differentiation
Child terms with annotated genes: regulation of natural killer cell differentiation (4); regulation of B cell differentiation (16); regulation of T cell differentiation (68); negative regulation of lymphocyte differentiation (27); positive regulation of lymphocyte differentiation (54)
